abnormal incisor color
Mus musculus, Mouse Genome Informatics, Mammalian Phenotype annotations of single-gene genotypes

anomaly in the color and shading of the incisor, which normally presents in shades of white

Identifier: MP:0010096
Synonyms: abnormal incisor colour
Parent terms: is a abnormal incisor morphology; is a abnormal tooth color
Child terms with annotated genes: abnormal lower incisor color (4); abnormal upper incisor color (2)

Genes whose perturbation gives this phenotype (19):
- Rgsc615: Rgsc615/Rgsc615<+>
- Rgsc1460: Rgsc1460/Rgsc1460<+>
- Sparc (secreted acidic cysteine rich glycoprotein): Sparc<tm1a(EUCOMM)Wtsi>/Sparc<tm1a(EUCOMM)Wtsi>; Sparc<tm1a(EUCOMM)Wtsi>/Sparc<tm1a(EUCOMM)Wtsi> PMID:25340873
- Enam (enamelin): Enam<tm1.1Jcch>/Enam<+> PMID:18252720; Enam<Abte2>/Enam<Abte2> PMID:22813216; Enam<Abte2>/Enam<+> PMID:22813216
- Rogdi (rogdi homolog): Rogdi<tm1.2Ics>/Rogdi<tm1.2Ics> PMID:38172607
- Amtn (amelotin): Amtn<tm1Tigm>/Amtn<tm1Tigm> PMID:25715379
- Rgsc1473: Rgsc1473/Rgsc1473<+>
- Nfe2l2 (nuclear factor, erythroid derived 2, like 2): Nfe2l2<tm1Mym>/Nfe2l2<tm1Mym> PMID:15265007
- Rgsc1371: Rgsc1371/Rgsc1371<+>
- Rgsc448: Rgsc448/Rgsc448<+>
- Peds1 (plasmanylethanolamine desaturase 1): Peds1<tm1a(KOMP)Wtsi>/Peds1<tm1a(KOMP)Wtsi>
- Rgsc1490: Rgsc1490/Rgsc1490<+>
- Amelx (amelogenin, X-linked): Amelx<Rgsc888>/Amelx<+> PMID:20067920; Amelx<Rgsc888>/Y PMID:20067920
- Ambn (ameloblastin): Ambn<tm1Nid>/Ambn<tm1Nid> PMID:15583034
- Slc20a2 (solute carrier family 20, member 2): Slc20a2<tm1a(EUCOMM)Wtsi>/Slc20a2<tm1a(EUCOMM)Wtsi>
- Bnip2 (BCL2/adenovirus E1B interacting protein 2): Bnip2<tm1b(EUCOMM)Wtsi>/Bnip2<tm1b(EUCOMM)Wtsi>
- Rgsc268: Rgsc268/Rgsc268<+>
- Nectin1 (nectin cell adhesion molecule 1): Nectin1<tm1Mjd>/Nectin1<tm1Mjd> PMID:18703497
- Tgfb1 (transforming growth factor, beta 1): Tgfb1<tm1(Tgfb3)Kul>/Tgfb1<tm1(Tgfb3)Kul> PMID:24056369

Further genes annotated to more specific terms (2):
- Fam20a (FAM20A, golgi associated secretory pathway pseudokinase)
- Nectin3 (nectin cell adhesion molecule 3)
